Transcription factor: PPARD (peroxisome proliferator activated receptor delta)
Species: Homo sapiens
Database: ChEA3 tissue library, adipose
Content: genes co-expressed with the factor in samples of this tissue

Co-expressed genes (300):
ZER1, BAIAP3, TMEM179B, MAP1LC3B2, RNASE10, INO80B, SRGAP2D, CC2D1A, FAM131A, VWA5B1, DGKQ, ZNF16, MPLKIP, EZH2, AC013474.4, ZNF469, AFG2B, SLC25A21, SCML4, TRPM6, BACE2, ZIK1, DRG2, TSLIG3C, RP11-408P14.1,
TMEM185A, RCN1P2, GTF2IP7, RGL3, ZNF763, TBXA2R, DNAJC14, TRIM68, ZNF423, OTUB1, IQCN, DZIP1L, C11orf71, RNASEH2C, LTC4S, RP11-77H9.1, MESD, SEMA6C, SNX7, AFG3L1P, MTATP8P2, IL23A, MALSU1, BACC1, ANKS4B,
INSIG2, COQ10A, BOLA3, RGN, MTCO2P12, PNPLA6, GRIA4, FGD3, MRPL49, CIC, NT5C3B, AKIRIN1, CTTNBP2, KIAA0319L, ARHGEF10L, ZNG1C, CAMK2G, SUPT6H, UBE3B, ZNF219, SLC25A18, PPP1R16B, SEC22A, PLEKHM2, MOB3A,
SGPL1, CASKIN2, SMC1A, CCDC162P, C3orf62, ERBB3, SRD5A3, EP400, FAM3A, ADH1C, MMP25, HK1, ZNF383, DACT3, N4BP1, FXR2, CIPC, EMC4, DENND10, SEC22C, ARHGAP35, PRPF8, LRCH3, LRRN3, NPC1,
PRR5, OSTF1, CXCL16, SMC4, FZD5, NOMO1, VWA8, MRPS7, ADAP2, MACC1, AC006509.7, RCN3, THOC2, VSIG4, COG3, ZNF761, H2AC25, TICAM1, GOLT1B, LLPH, CEP192, ZMIZ1, OLFML2A, SLC9A1, ISLR,
GNPTAB, RHOXF2B, ITGAM, DTWD1, JUND, SCAMP4, CORO1A, PTBP1, RNF103, ATXN2L, RSPRY1, PLXNA3, ANKRD11, PRRC2A, CFAP97, BIN1, MLLT1, NLGN2, PAK4, LMO7, TAF6, LASP1, GINM1, SYDE1, SRM,
PIP5K1C, HNRNPUL2-BSCL2, ARHGDIA, TGFB1I1, SAMD4B, LCMT2, ENTREP3, RAI1, PIAS3, CHERP, ZNF865, ERF, DVL3, GLIS2, CDC42EP1, ZYX, RELA, MEN1, RAVER1, MRTFA, TCF3, KHSRP, ZDHHC8, ZNF213, ITPK1,
USB1, PRAF2, GNB3, ACTN4, AKT3, FBRS, CREB3L1, C11orf24, GRIN2D, SH3BP2, HTT, POFUT2, RBBP7, POM121, POM121C, ATG9A, RASGRP3, SLC39A13, ZNF628, ATP5MC3, ACTMAP, BRPF3, BICRA, ADAMTS7, GLI2,
PPP1R18, MED25, WIZ, ANKRD52, DOT1L, ZC3H3, PLOD3, SETD1A, CARM1, ARF1, C5orf24, HNRNPUL1, ZNF598, FBLIM1, MTSS2, ARFGAP1, SMPD4, SF3A2, CBARP, UBA1, PPDPF, TMX1, RUSC2, SPATA2, ILK,
PPP5C, UBALD1, TMEM184B, PDLIM7, PIEZO1, BCAR1, PTMS, SCARF2, CLSTN1, ARHGAP39, NRSN2, MBOAT7, CCNK, LRCH4, KLF16, ATP13A1, PELP1, ARHGAP23, CSNK1D, LRP10, RUFY3, SHKBP1, TMEM214, COL1A1, PDP2,
NDOR1, HCFC1, VASN, RELL2, PLXNB2, CNOT3, ATF6B, PISD, DDX52, AP3D1, INPPL1, SMG9, ADAT3, C1QTNF12, CNOT12, PDLIM4, EFEMP2, CACNB1, BCL9L, LTBP3, MNMIP1, MARVELD1, AGPAT1, ZNF296, ACTN1,
TRPV4, SGSH, TP53I11, WHRN, CAMTA2, DLGAP4, PPIG, TELO2, PROB1, ZNF579, TEAD3, RARA, APP, EMD, GATAD2A, ZNF703, KLHL17, IDUA, PDXDC1, PRKCSH, CHST14, ATN1, SF3B4, KLF13, ZC3H18
